Organism: Pseudomonas aeruginosa PAO1
Source: Gene Ontology annotations
Aspect: molecular function
Evidence codes: IBA biological aspect of ancestor; IEA electronic annotation

Genes annotated directly (1):
- PA5209 (hypothetical protein): enables, IEA; IBA

GO term: inorganic triphosphate phosphatase activity
Catalysis of the reaction: H2O + inorganic triphosphate = diphosphate + phosphate.
Identifier: GO:0050355
Synonyms: tripolyphosphatase activity
Parent terms: is a pyrophosphatase activity
